Set: vgf
Organism: Homo sapiens
Source: Harmonizome dataset GeneRIF Biological Term Annotations
Set type: biological term
Association: gene-biological term associations from literature-supported statements describing functions of genes
Measurement: association by literature curation
VGF nerve growth factor inducible. This gene is specifically expressed in a subpopulation of neuroendocrine cells, and is upregulated by nerve growth factor. The structural organization of this gene is similar to that of the rat gene, and both the translated and the untranslated regions show a high degree of sequence similarity to the rat gene. The encoded secretory protein also shares similarities with the secretogranin/chromogranin family, however, its exact function is not known. [provided by RefSeq, Jul 2008] (NCBI Entrez Gene Database, 7425)

Genes (7):
SOD1 GDNF VGF BDNF NPY UCHL1 NGF
